acetyl-CoA biosynthetic process
Rattus norvegicus, Gene Ontology annotations

The chemical reactions and pathways resulting in the formation of acetyl-CoA, a derivative of coenzyme A in which the sulfhydryl group is acetylated.

Identifier: GO:0006085
Synonyms: acetyl-CoA anabolism; acetyl-CoA biosynthesis; acetyl-CoA formation; acetyl-CoA synthesis
Parent terms: is a acetyl-CoA metabolic process; is a acyl-CoA biosynthetic process
Child terms with annotated genes: pyruvate decarboxylation to acetyl-CoA (9)
Aspect: biological process
Evidence codes: IBA biological aspect of ancestor; IDA direct assay; IEA electronic annotation; ISO sequence orthology

Genes annotated directly (7):
- Ppcs (phosphopantothenoylcysteine synthetase): involved in, IEA; ISO
- Acss2 (acyl-CoA synthetase short-chain family member 2): acts upstream of or within, ISO | involved in, IBA
- Acat1 (acetyl-CoA acetyltransferase 1): involved in, IEA; ISO
- Dip2a (Dip2 acetate--CoA ligase A): involved in, ISO
- Mlycd (malonyl-CoA decarboxylase): involved in, IDA PMID:17316539; IBA; IEA; ISO
- Acly (ATP citrate lyase): involved in, IEA; IBA; ISO
- Acss1 (acyl-CoA synthetase short-chain family member 1): acts upstream of or within, ISO | involved in, IEA; IBA; ISO

Further genes annotated to more specific terms (9):
- Dlat (dihydrolipoamide S-acetyltransferase)
- Dld (dihydrolipoamide dehydrogenase)
- Mpc1 (mitochondrial pyruvate carrier 1)
- Mpc2 (mitochondrial pyruvate carrier 2)
- Pdha1 (pyruvate dehydrogenase E1 subunit alpha 1)
- Pdha2 (pyruvate dehydrogenase E1 subunit alpha 2)
- Pdhb (pyruvate dehydrogenase E1 subunit beta)
- Pdhx (pyruvate dehydrogenase complex, component X)
- Pdk4 (pyruvate dehydrogenase kinase 4)
